Organism: Rattus norvegicus
Source: Gene Ontology annotations
Aspect: biological process
Evidence codes: ISO sequence orthology; ISS sequence or structural similarity

Genes annotated directly (2):
- App (amyloid beta precursor protein): acts upstream of or within, ISO | involved in, ISS
- Cobl (cordon-bleu WH2 repeat protein): involved in, ISO

GO term: collateral sprouting in absence of injury
The process in which outgrowths develop from the axons of intact undamaged neurons.
Identifier: GO:0048669
Parent terms: is a collateral sprouting
